# Charcot-Marie-Tooth disease axonal type 2Z

Organism: Homo sapiens
Source: Alliance of Genome Resources disease annotations
Evidence codes: IAGP association of genotype and phenotype; IEA electronic annotation

A Charcot-Marie-Tooth disease type 2 that has material basis in heterozygous mutation in the MORC2 gene on chromosome 22q12.

Associated genes (1):
- MORC2 (MORC family CW-type zinc finger 2): implicated via orthology, IEA based on Morc2a (Mmu) | implicated, IAGP

Identifier: DOID:0110181
Synonyms: Charcot-Marie-Tooth disease, axonal, autosomal dominant, type 2Z; CHARCOT-MARIE-TOOTH NEUROPATHY, TYPE 2Z; CMT2Z
Parent terms: is a Charcot-Marie-Tooth disease type 2; is a autosomal dominant disease
